Organism: Mus musculus
Source: miEAA, GO Annotations indirect mature

microRNAs (13):
mmu-miR-466j mmu-miR-466l-5p mmu-miR-466m-5p mmu-miR-669m-5p mmu-miR-466n-5p mmu-miR-466k mmu-miR-466i-5p mmu-miR-375-3p mmu-miR-125b-5p mmu-miR-466h-5p mmu-miR-324-5p mmu-miR-466d-5p mmu-miR-326-3p

microRNA set: contact inhibition (GO:0060242)
